Ly6g6d
Mus musculus, miEAA, miRTarBase mature

microRNAs (6):
- mmu-miR-140-5p
- mmu-miR-24-3p
- mmu-miR-3106-5p
- mmu-miR-342-3p
- mmu-miR-546
- mmu-miR-876-3p
